# RHOB

Organism: Homo sapiens
Source: miEAA, NPInter mature

microRNAs (141):
hsa-miR-1178-3p, hsa-miR-1183, hsa-miR-1206, hsa-miR-1207-3p, hsa-miR-1224-3p, hsa-miR-1228-3p, hsa-miR-1229-3p, hsa-miR-1264, hsa-miR-1266-5p, hsa-miR-1269a, hsa-miR-1284, hsa-miR-1288-3p, hsa-miR-1295a, hsa-miR-1303, hsa-miR-130a-3p, hsa-miR-130b-3p, hsa-miR-1323, hsa-miR-138-2-3p, hsa-miR-146a-3p, hsa-miR-146b-3p, hsa-miR-1470, hsa-miR-1538, hsa-miR-154-3p, hsa-miR-186-3p, hsa-miR-18a-3p,
hsa-miR-1908-5p, hsa-miR-1909-3p, hsa-miR-1915-3p, hsa-miR-192-3p, hsa-miR-194-3p, hsa-miR-197-3p, hsa-miR-19a-3p, hsa-miR-19b-1-5p, hsa-miR-21-3p, hsa-miR-2113, hsa-miR-2115-3p, hsa-miR-223-3p, hsa-miR-2355-5p, hsa-miR-27b-3p, hsa-miR-296-3p, hsa-miR-297, hsa-miR-301a-3p, hsa-miR-301b-3p, hsa-miR-302b-3p, hsa-miR-302d-3p, hsa-miR-3065-3p, hsa-miR-30a-3p, hsa-miR-30b-3p, hsa-miR-30c-1-3p, hsa-miR-30d-3p,
hsa-miR-30e-3p, hsa-miR-3123, hsa-miR-3133, hsa-miR-3143, hsa-miR-3145-3p, hsa-miR-3148, hsa-miR-3163, hsa-miR-3169, hsa-miR-3190-5p, hsa-miR-3199, hsa-miR-32-3p, hsa-miR-323b-3p, hsa-miR-329-3p, hsa-miR-330-3p, hsa-miR-362-3p, hsa-miR-367-3p, hsa-miR-371a-3p, hsa-miR-374a-3p, hsa-miR-376c-3p, hsa-miR-379-3p, hsa-miR-380-3p, hsa-miR-410-3p, hsa-miR-411-3p, hsa-miR-424-3p, hsa-miR-4261,
hsa-miR-4269, hsa-miR-4282, hsa-miR-4284, hsa-miR-4289, hsa-miR-4295, hsa-miR-4299, hsa-miR-4312, hsa-miR-432-3p, hsa-miR-4323, hsa-miR-4328, hsa-miR-454-3p, hsa-miR-466, hsa-miR-486-3p, hsa-miR-487a-3p, hsa-miR-493-3p, hsa-miR-494-3p, hsa-miR-495-3p, hsa-miR-499a-3p, hsa-miR-511-5p, hsa-miR-512-3p, hsa-miR-513a-3p, hsa-miR-514b-3p, hsa-miR-518a-3p, hsa-miR-527, hsa-miR-532-3p,
hsa-miR-548a-3p, hsa-miR-548c-3p, hsa-miR-548d-3p, hsa-miR-548e-3p, hsa-miR-548f-3p, hsa-miR-548g-3p, hsa-miR-548n, hsa-miR-548o-3p, hsa-miR-548p, hsa-miR-548t-5p, hsa-miR-548x-3p, hsa-miR-551b-3p, hsa-miR-570-3p, hsa-miR-577, hsa-miR-578, hsa-miR-579-3p, hsa-miR-581, hsa-miR-590-3p, hsa-miR-592, hsa-miR-595, hsa-miR-597-5p, hsa-miR-603, hsa-miR-607, hsa-miR-615-3p, hsa-miR-616-3p,
hsa-miR-626, hsa-miR-629-3p, hsa-miR-642a-5p, hsa-miR-656-3p, hsa-miR-663a, hsa-miR-7-1-3p, hsa-miR-7-2-3p, hsa-miR-744-3p, hsa-miR-767-3p, hsa-miR-875-3p, hsa-miR-892a, hsa-miR-92a-2-5p, hsa-miR-938, hsa-miR-944, hsa-miR-99a-3p, hsa-miR-99b-3p
